Kinome_432
Homo sapiens, DSigDB

Evidence: kinase inhibitor profiling, Roche panel

Targets (4):
- AURKB (aurora kinase B): Ki 5.01187 nM
- BLK (BLK proto-oncogene, Src family tyrosine kinase): Ki 5.01187 nM
- FLT1 (fms related receptor tyrosine kinase 1): Ki 1.58489 nM
- MAP4K5 (mitogen-activated protein kinase kinase kinase kinase 5): Ki 3.98107 nM
